GOLT1A (Homo sapiens): relations recorded in curated interaction databases

GOLT1A interacts with ABHD16A (IntAct/BioGRID) [PMID 32296183]; AGPAT3 (IntAct/BioGRID) [PMID 32296183]; APOB (BioGRID) [PMID 33961781]; AQP6 (IntAct/BioGRID) [PMID 32296183]; C8A (IntAct/BioGRID) [PMID 32296183]; CAV2 (BioGRID) [PMID 33961781]; CCDC167 (IntAct/BioGRID) [PMID 32296183]; CLDND2 (IntAct/BioGRID) [PMID 32296183]; COX20 (IntAct/BioGRID) [PMID 32296183]; CPT1B (IntAct/BioGRID) [PMID 32296183]; FAXDC2 (IntAct/BioGRID) [PMID 32296183]; GPR152 (IntAct/BioGRID) [PMID 32296183]; GYPA (IntAct/BioGRID) [PMID 32296183]; HSD17B11 (IntAct/BioGRID) [PMID 32296183]; IFITM3 (BioGRID) [PMID 33961781]; MGLL (IntAct/BioGRID) [PMID 32296183]; MSMO1 (IntAct/BioGRID) [PMID 32296183]; NAT8 (IntAct/BioGRID) [PMID 32296183]; NDUFA3 (IntAct/BioGRID) [PMID 32296183]; NRM (IntAct/BioGRID) [PMID 32296183]; OTULINL (IntAct/BioGRID) [PMID 32296183]; PLLP (IntAct/BioGRID) [PMID 32296183]; RNF24 (IntAct/BioGRID) [PMID 32296183]; SIGMAR1 (BioGRID) [PMID 33961781]; SLC30A2 (IntAct/BioGRID) [PMID 32296183].
GOLT1A interacts with SLC35C2 (IntAct/BioGRID) [PMID 32296183]; TECR (IntAct/BioGRID) [PMID 32296183]; TIMM23 (IntAct/BioGRID) [PMID 32296183]; TMEM242 (IntAct/BioGRID) [PMID 32296183]; TTYH3 (BioGRID) [PMID 33961781]; UBE2J1 (IntAct/BioGRID) [PMID 32296183].